Organism: Homo sapiens
Source: KEA3, HIPPIE library
Content: binding partners from HIPPIE

Interacting proteins (26):
APP, BDH2, BTRC, CARD16, COP1, CTNNB1, CUL1, DET1, EEF1G, GSTA4, HSPD1, ISCA1, KCTD21, KIAA1217, LRRK2, POTEF, PRMT6, RPS6KB1, RPTOR, SLAMF7, STK40, TCF4, TFAP4, TRIB1, UBE2E1,
UBQLN4

Kinase: TRIB2 (tribbles pseudokinase 2)
